# pillar of the posterior semicircular canal

Organism: Danio rerio
Source: Alliance of Genome Resources curated wild-type expression
Aspect: zebrafish anatomy

Pillar of the semicircular canal around whose perimeter runs the posterior semicircular canal.

Genes expressed here (2):
- scn1bb (sodium channel, voltage-gated, type I, beta b): (Larval:Day 5, immunohistochemistry) PMID:19020043
- vcanb (versican b): (Larval:Day 4, RNA in situ) PMID:31180326

Identifier: ZFA:0007056
Synonyms: posterior hub of the semicircular canal; posterior pillar; posterior pillar of the semicircular
Parent terms: is a pillar of the semicircular canal; part of posterior semicircular canal
